Compound: PD006024
Species: Homo sapiens
Database: Probes & Drugs

Targets (5):
- ALOX15 (arachidonate 15-lipoxygenase): biochemical pActivity 5.0
- ALDH1A1 (aldehyde dehydrogenase 1 family member A1): biochemical pActivity 4.4
- HSD17B10 (hydroxysteroid 17-beta dehydrogenase 10): biochemical pActivity 5.5
- RORC (RAR related orphan receptor C): biochemical pActivity 5.05
- TGR: biochemical pActivity 4.3
